apoptotic DNA fragmentation (GO:0006309)
Caenorhabditis elegans, WormEnrichr library GO Biological Process AutoRIF

Set type: genes linked to the term through PubMed papers that mention both

Genes (10):
- ced-4 (Cell death protein 4)
- crn-1 (Flap endonuclease 1)
- crn-4 (3'-5' exonuclease crn-4)
- wah-1 (Pyr_redox_2 domain-containing protein)
- lgg-1 (Protein lgg-1)
- egl-1 (Programmed cell death activator egl-1)
- ced-3 (Cell death protein 3 subunit p17)
- ced-9 (Apoptosis regulator ced-9)
- crn-5 (Exosome complex component RRP46 homolog)
- cps-6 (Endonuclease G, mitochondrial)
